Organism: Mus musculus
Source: miEAA, GO Annotations indirect mature

microRNAs (14):
mmu-miR-466n-3p, mmu-miR-669m-3p, mmu-miR-467g, mmu-miR-669f-3p, mmu-miR-323-3p, mmu-miR-466e-3p, mmu-miR-425-5p, mmu-miR-19b-3p, mmu-miR-297b-3p, mmu-miR-345-3p, mmu-miR-466d-3p, mmu-miR-26a-5p, mmu-miR-411-5p, mmu-miR-466a-3p

microRNA set: aminophospholipid flippase activity (GO:0015247)
